Disease: Diaphanospondylodysostosis
Species: Homo sapiens
Database: Orphanet rare diseases and associated genes
Description: A rare primary bone dysplasia characterized by costovertebral ossification defects with small chest, abnormal vertebral segmentation, and posterior rib gaps containing incompletely differentiated mesenchymal tissue. Consistent dysmorphic craniofacial features include ocular hypertelorism, epicanthal folds, depressed nasal bridge with short nose, and low-set ears. The most common extraosseous manifestations are renal abnormalities such as multicystic kidneys. The disease is usually perinatally lethal due to respiratory insufficiency.
Identifier: ORPHA:66637
Parent terms: is a Spondylodysplastic dysplasia; is a Dysostosis with predominant vertebral and costal involvement

Associated genes (1):
- BMPER (BMP binding endothelial regulator): disease-causing germline mutation(s) (loss of function), PMID:20869035 PMID:21990102
